Organism: Gallus gallus
Source: Gene Ontology annotations
Aspect: biological process
Further genes annotated only to more specific terms: 334
Evidence codes: IBA biological aspect of ancestor; IEA electronic annotation

Genes annotated directly (3):
- NME1 (NME/NM23 nucleoside diphosphate kinase 1): involved in, IEA
- NUDT5 (nudix hydrolase 5): involved in, IBA
- NUDT14 (nudix hydrolase 14): involved in, IBA

GO term: nucleoside phosphate metabolic process
The chemical reactions and pathways involving any phosphorylated nucleoside.
Identifier: GO:0006753
Synonyms: nucleoside phosphate metabolism
Parent terms: is a organophosphate metabolic process; is a nucleobase-containing small molecule metabolic process
Child terms with annotated genes: acyl-CoA metabolic process (54); nucleotide metabolic process (238); nucleoside monophosphate metabolic process (59); nucleoside diphosphate metabolic process (53); purine nucleoside triphosphate metabolic process (88); pyrimidine nucleoside triphosphate metabolic process (18); nucleotide-sugar metabolic process (30); coenzyme A metabolic process (13); nucleoside bisphosphate metabolic process (3); nucleoside phosphate catabolic process (70); nucleoside phosphate biosynthetic process (184)
